Transcription-Coupled Nucleotide Excision Repair (TC-NER)
Rattus norvegicus, Reactome, Enrichment Map gene sets

Identifier: R-RNO-6781827.1
Note: members projected from human orthologs

Genes (71):
- Ddb1 (damage-specific DNA binding protein 1)
- Pold3 (DNA polymerase delta 3, accessory subunit)
- Cops6 (COP9 signalosome subunit 6)
- Xrcc1 (X-ray repair cross complementing 1)
- Ubbl1 (ubiquitin B like 1)
- Cops4 (COP9 signalosome subunit 4)
- Polr2c (RNA polymerase II subunit C)
- Ercc4 (ERCC excision repair 4, endonuclease catalytic subunit)
- Cops7a (COP9 signalosome subunit 7A)
- Rbx1 (ring-box 1)
- Cops2 (COP9 signalosome subunit 2)
- Xpa (XPA, DNA damage recognition and repair factor)
- Pole3 (DNA polymerase epsilon 3, accessory subunit)
- Cdk7 (cyclin-dependent kinase 7)
- Ercc3 (ERCC excision repair 3, TFIIH core complex helicase subunit)
- Rpa2 (replication protein A2)
- Xab2 (XPA binding protein 2)
- AC109542.1
- Lig3 (DNA ligase 3)
- Gtf2h1 (general transcription factor IIH subunit 1)
- Rfc3 (replication factor C subunit 3)
- Zfp830 (zinc finger protein 830)
- Rfc5 (replication factor C subunit 5)
- Uvssa (UV-stimulated scaffold protein A)
- Ercc2 (ERCC excision repair 2, TFIIH core complex helicase subunit)
- Rpa1 (replication protein A1)
- Gps1 (G protein pathway suppressor 1)
- Tcea1 (transcription elongation factor A1)
- Polr2a (RNA polymerase II subunit A)
- Pole2 (DNA polymerase epsilon 2, accessory subunit)
- LOC120098305 (DNA-directed RNA polymerases I, II, and III subunit RPABC3-like)
- Polr2d (RNA polymerase II subunit D)
- Cops5 (COP9 signalosome subunit 5)
- Ercc1 (ERCC excision repair 1, endonuclease non-catalytic subunit)
- Aqr (aquarius intron-binding spliceosomal factor)
- Gtf2h3 (general transcription factor IIH subunit 3)
- Pold2 (DNA polymerase delta 2, accessory subunit)
- Pcna (proliferating cell nuclear antigen)
- Polr2f (RNA polymerase II, I and III subunit F)
- Polr2j (RNA polymerase II subunit J)
- Usp7 (ubiquitin specific peptidase 7)
- Polr2e (RNA polymerase II, I and III subunit E)
- Ubb (ubiquitin B)
- Ubc (ubiquitin C)
- Gtf2h5 (general transcription factor IIH subunit 5)
- Gtf2h2 (general transcription factor IIH subunit 2)
- Pole4 (DNA polymerase epsilon 4, accessory subunit)
- Prpf19 (pre-mRNA processing factor 19)
- Ccnh (cyclin H)
- Pold1 (DNA polymerase delta 1, catalytic subunit)
- Rpa3 (replication protein A3)
- Lig1 (DNA ligase 1)
- Ercc5 (ERCC excision repair 5, endonuclease)
- Polr2i (RNA polymerase II subunit I)
- Pold4 (DNA polymerase delta 4, accessory subunit)
- Polr2b (RNA polymerase II subunit B)
- Cops3 (COP9 signalosome subunit 3)
- Rfc1 (replication factor C subunit 1)
- Cul4a (cullin 4A)
- Ercc6 (ERCC excision repair 6, chromatin remodeling factor)
- Pole (DNA polymerase epsilon, catalytic subunit)
- Isy1 (ISY1 spliceosome associated protein)
- Polr2g (RNA polymerase II subunit G)
- Cops7b (COP9 signalosome subunit 7B)
- Rps27a (ribosomal protein S27a)
- Mnat1 (MNAT1 component of CDK activating kinase)
- Polk (DNA polymerase kappa)
- Cops8 (COP9 signalosome subunit 8)
- Rfc4 (replication factor C subunit 4)
- Rfc2 (replication factor C subunit 2)
- Cul4b (cullin 4B)
